microRNA set: regulation of cellular response to insulin stimulus (GO:1900076)
Species: Mus musculus
Database: miEAA, GO Annotations indirect mature

microRNAs (18):
mmu-miR-691, mmu-miR-466c-3p, mmu-miR-3967, mmu-miR-466b-3p, mmu-miR-146a-5p, mmu-miR-694, mmu-miR-5121, mmu-miR-27b-3p, mmu-miR-223-3p, mmu-miR-129-5p, mmu-miR-27a-3p, mmu-miR-384-3p, mmu-miR-686, mmu-miR-3074-5p, mmu-miR-875-3p, mmu-miR-297a-5p, mmu-miR-466p-3p, mmu-miR-1264-3p
